# androgen receptor binding

Organism: Homo sapiens
Source: Harmonizome dataset GO Molecular Function Annotations 2015
Set type: molecular function

Interacting selectively and non-covalently with an androgen receptor. (Gene Ontology, GO_0050681)

Genes (39):
DAXX, CTNNB1, TCF21, PKN1, PPARGC1A, WIPI1, DDX5, NCOA4, PARK7, TRIM68, KDM3A, CDK7, PRKCB, RB1, RNF14, TGFB1I1, CALR, PIAS1, NSD1, PRPF6, FOXH1, SMARCA4, FOXP1, GRIP1, RNF4,
KDM4C, NCOA1, PIAS2, FHL2, CCNE1, RAN, NRIP1, EP300, BRCA1, KAT5, KDM1A, NCOA3, PRMT2, RNF6

Link: http://amigo.geneontology.org/amigo/term/GO:0050681
